adenosylhomocysteinase activity (GO:0004013)
Mus musculus, miEAA, GO Annotations indirect mature

microRNAs (6):
mmu-miR-34b-5p, mmu-miR-425-5p, mmu-miR-15a-5p, mmu-miR-149-5p, mmu-miR-541-5p, mmu-miR-362-5p
